# type v protein secretion system complex

Organism: Homo sapiens
Source: Harmonizome dataset COMPARTMENTS Text-mining Protein Localization Evidence Scores
Set type: cellular component
Association: protein-cellular component associations from automated text-mining of biomedical literature
Measurement: association by text-mining

A complex of proteins that permits the translocation of proteins across the outer membrane via a transmembrane pore, formed by a beta-barrel, into the extracellular milieu or directly into host cells; the secreted proteins contain all the information required for translocation of an effector molecule through the cell envelope. The type V secretion systems includes the autotransporters (type Va), the two-partner secretion system (type Vb) and the Oca family (type Vc). (Gene Ontology, GO_0098046)

Genes (3):
- UBAP1 (ubiquitin associated protein 1)
- LOXL1 (lysyl oxidase like 1)
- GNAS (GNAS complex locus)
